Organism: Mus musculus
Source: MSigDB 2026.2.Mm, GO biological process

Members (28):
Pde5a, Gucy2c, Nppc, Gucy2f, Npr1, Pde9a, Npr2, Guca2b, Gucy2e, Gm45837, Gucy2g, Pde10a, Rundc3a, Npr3, Ostn, Gucy1b1, Gucy1a1, Gucy1a2, Nppa, Ednrb, Gnat1, Gucy2d, Gucy1b2, Adnp, Rora,
Pde1a, Nppb, Atp2b2

Gene list: GOBP_CGMP_METABOLIC_PROCESS
cGMP metabolic process
Exact source: GO:0046068
